microRNA set: KREMEN1
Species: Homo sapiens
Database: miEAA, NPInter mature

microRNAs (4):
- hsa-miR-149-3p
- hsa-miR-193b-3p
- hsa-miR-3156-5p
- hsa-miR-378a-5p
